# polynucleotide adenylyltransferase activity (GO:0004652)

Organism: Caenorhabditis elegans
Source: WormEnrichr library GO Molecular Function AutoRIF Predicted zscore
Set type: genes predicted for the term from their co-expression with genes already linked to it

Genes (200):
acly-2, acs-13, acs-4, apx-1, athp-1, B0432.8, bath-40, C01F1.6, C06A1.4, C10G11.6, C14B1.7, C27D9.1, C50E3.5, car-1, cbd-1, cdc-25.1, cdc-48.1, cec-10, ced-3, cept-2, cey-2, cey-3, cgh-1, chl-1, chs-1,
cpar-1, cpb-1, cpb-3, cpg-1, cpg-2, cpg-3, cul-3, cye-1, cyld-1, cyp-31A2, D1044.6, dagl-2, daz-1, deps-1, dgtr-1, dna-2, dock-11, ect-2, efa-6, egg-1, egg-2, egg-3, egg-4, egg-5, egg-6,
elli-1, F13B12.6, F19B10.5, F31F6.1, F31F6.2, F31F6.3, F33E11.3, F41H10.3, F43D2.2, F45F2.10, F54E12.2, F55A11.7, F56C9.10, F56C9.6, gfat-1, gfat-2, gla-3, gld-1, gld-3, gld-4, gldi-5, glh-2, gln-5, glp-1, gls-1,
gyg-2, H04D03.2, H05L14.2, hcp-1, hpo-40, hrde-1, ife-3, ifet-1, ima-2, inpp-4B, K09E3.7, K11H3.4, K11H3.8, K12D12.5, kca-1, kin-4, larp-5, lin-36, lin-41, lotr-1, M106.2, maco-1, maph-1.2, marc-3, mcm-2,
meg-1, memi-1, memi-2, memi-3, mex-1, mex-5, mip-1, mip-2, mre-11, mrp-4, mrp-7, msh-6, nefr-1, nemp-1, nos-1, nos-3, npp-14, npp-7, npp-9, ntl-2.2, oma-2, oops-1, orc-1, par-3, par-4,
parp-1, perm-1, pgap-1, pipp-4P, plk-2, plk-3, pod-1, pold-1, pqn-20, ptc-1, puf-10, puf-11, puf-3, puf-5, puf-8, pup-2, pygl-1, R04D3.3, R07B7.2, R119.1, rcor-1, rga-3, rme-2, rnp-8, rpn-1,
rskn-1, samp-1, sel-5, sep-1, slfl-5, slmp-1, snpc-1.2, sqv-1, sqv-5, such-1, sumv-1, T01C3.3, T07C4.3, T10C6.7, T19B4.5, T21B10.3, T23H2.3, T24D1.3, tbc-2, tbc-20, tcc-1, trcs-2, uba-1, ubxn-3, ubxn-6,
ufd-3, usip-1, usp-4, W04A8.6, W06B4.1, wago-1, wago-4, wdr-5.3, wee-1.3, xnd-1, xpf-1, Y41D4B.4, Y43E12A.3, Y53C12A.11, Y54G11A.1, Y56A3A.16, Y57A10A.31, Y59A8B.21, Y65A5A.2, Y73B3A.1, zif-1, zipt-7.1, ztf-20, zwl-1, zyg-9
